GO term: acrosomal vesicle exocytosis
Species: Rattus norvegicus
Database: Gene Ontology annotations
Description: The calcium ion regulated exocytosis which results in fusion of the acrosomal vesicle with the plasma membrane of the sperm as part of the acrosome reaction.
Identifier: GO:0060478
Synonyms: acrosome exocytosis
Parent terms: is a calcium-ion regulated exocytosis; part of acrosome reaction
Aspect: biological process
Evidence codes: IBA biological aspect of ancestor; IEA electronic annotation; ISO sequence orthology

Genes annotated directly (2):
- Eqtn (equatorin): acts upstream of or within, ISO | involved in, IEA; IBA
- Rab3a (RAB3A, member RAS oncogene family): involved in, IBA; ISO

Genes annotated directly: involved in, ISO (4):
- Zp4 (zona pellucida glycoprotein 4)
- Rims1 (regulating synaptic membrane exocytosis 1)
- Syt6 (synaptotagmin 6)
- Unc13b (unc-13 homolog B)
